Organism: Homo sapiens
Source: ChEA3 tissue library, liver
Content: genes co-expressed with the factor in samples of this tissue

Co-expressed genes (300):
RASL10B, DNAAF5, ADRA2C, EHMT2, DDX54, SH3GL1, ZNF579, SOX12, DHX37, ISL2, CTB-50L17.10, RCOR2, TMEM250, DCTN1, LZTS2, ZNF282, IRAK1, CENPB, FLYWCH2, NCOR2, VARS1, IPO4, FSCN1, KHSRP, CIZ1,
HOMER3, ARHGAP39, BTBD2, IRF2BP1, CERS1, ABHD16B, CEP131, DOHH, ADRM1, TEAD4, NELFB, PKN1, NLE1, TRIM28, FBL, MLLT1, DHX30, RPTOR, TRMT61A, BOP1, ARHGDIA, DVL1, ZNRF3, NACC1, ASPSCR1,
RPL8, NCKAP5L, GRIN2D, SGTA, GTF2F1, ZMYND19, ZBTB12, LMNB2, TMEM201, ASPNAT, GDF1, ZNF777, SEPTIN9, GMEB2, PRPF19, SCAF1, CAD, PTBP1, ZNF787, KLF16, HCN2, FZD9, RAVER1, PPM1G, ERF,
MEX3D, C1GALT1C1L, PRPF6, NOTUM, INTS1, CHERP, KIF7, MYBBP1A, SIX2, RBM42, CSNK1G2, SETD1A, NCLN, PTPRS, TTYH3, AGAP3, SYDE1, NOC2L, HCFC1, VAX2, MMP17, ANO7, GJD3, LONP1, ANKRD13B,
SLC25A6, MAP3K10, ZNF219, ZNF628, SPINDOC, ARFGAP1, HOXA3, PLXND1, TCOF1, SLC16A3, ASIC1, FNDC10, SRM, POLRMT, SULT4A1, RECQL4, RP11-697E2.7, CARM1, ALYREF, CYCSP6, PSMD3, PODXL2, SMARCA4, ENTREP3, HDAC5,
RP1-85D24.1, HSF1, CCDC86, GBX2, RBM15B, DDX49, RRP9, RALY, POLR3H, MYPOP, EIF3B, SENP3, TAF6, GTF2IRD1, RP11-424C20.2, CTBP1, SF3A1, TSSK5P, WIZ, ZNF865, SMARCB1, ABCD1, RP11-958N24.1, CCDC85B, TIGD5,
MTA1, CTC-281F24.5, GALR2, ABHD8, MYBL2, B4GALT2, TKT, SMIM45, TOR4A, SART1, AIRE, CACTIN, ERCC2, TONSL, RABL6, HNRNPM, FOXRED2, ATAD3A, HNRNPUL1, TNRC18, FAM53A, DLX2, UHRF1, NELFA, SAMD1,
FBXL16, FTSJ3, CBX6, CBX2, EVI5L, PLEC, U2AF2, RRS1, RPL27, TPD52L2, SNAPC4, ZDHHC8, SAP130, AIFM2, ABL1, PIAS4, LSM14B, EIF3G, SP5, SNRPB, NAT14, CCDC137, CDC25B, UCK2, FAM171A2,
GPRIN1, DHX33, UPF1, LMNA, RRP1B, MAF1, SAPCD2, FARSA, PITPNM1, GNL1, ZNF358, SSBP4, REXO4, QSOX2, BAG6, PIP5K1C, NCOA5, SLC30A3, EEF2, BYSL, FBRSL1, SH3RF3, TBKBP1, MBD3, KDM2B,
PYCR1, COLGALT1, TWIST2, SBF1, FOXK2, FOXM1, GNA12, LRFN4, TSSK6, KIAA1549, FAM222A, RP11-178C3.8, SNRNP200, ENTR1, RAB35, CCT7, MRGBP, UBTD1, SBK3, ADAM11, PKN3, RANBP3, DUSP7, CBX8, SIX1,
TTLL12, NSMF, TMEM184B, PITX1, PIK3R2, GNG4, ZNF853, DMRTA2, FGD1, GPR156, NACC2, COL6A4P1, CDK5R2, CCDC102A, FOXL2, SLX9, MAP2K2, MGAT5B, CDT1, ATP13A1, ZNF703, CAPN15, ABCC1, TWNK, CUEDC1,
MAP7D1, FIZ1, ABCF1, RTEL1, HOXC9, NOP2, DLX1, HSD17B1P1, HPCAL1, ZNF890P, STRN4, GTPBP3, CHST14, SAMD4B, BORCS8-MEF2B, MAMSTR, PWWP2B, PPP2R3B, C20orf204, COLGALT2, DHX16, RP11-573D15.1, CRTAP, B3GALT6, E2F1

Transcription factor: ZNF503 (zinc finger protein 503)
